Organism: Mus musculus
Source: miEAA, KEGG mature

microRNAs (129):
mmu-let-7b-5p, mmu-let-7c-5p, mmu-let-7e-5p, mmu-miR-106a-5p, mmu-miR-10b-5p, mmu-miR-1192, mmu-miR-122-5p, mmu-miR-124-3p, mmu-miR-124-5p, mmu-miR-126a-3p, mmu-miR-126a-5p, mmu-miR-128-3p, mmu-miR-129-1-3p, mmu-miR-129-2-3p, mmu-miR-129-5p, mmu-miR-132-3p, mmu-miR-136-5p, mmu-miR-138-5p, mmu-miR-143-3p, mmu-miR-145a-5p, mmu-miR-146a-5p, mmu-miR-149-5p, mmu-miR-150-5p, mmu-miR-155-5p, mmu-miR-15a-5p,
mmu-miR-16-5p, mmu-miR-17-3p, mmu-miR-17-5p, mmu-miR-181a-5p, mmu-miR-1896, mmu-miR-1897-5p, mmu-miR-1898, mmu-miR-1958, mmu-miR-195a-5p, mmu-miR-1983, mmu-miR-1b-5p, mmu-miR-204-5p, mmu-miR-208a-3p, mmu-miR-208b-3p, mmu-miR-20a-5p, mmu-miR-20b-5p, mmu-miR-212-3p, mmu-miR-2183, mmu-miR-21a-5p, mmu-miR-223-3p, mmu-miR-224-5p, mmu-miR-24-3p, mmu-miR-291a-3p, mmu-miR-291b-3p, mmu-miR-294-3p,
mmu-miR-295-3p, mmu-miR-296-3p, mmu-miR-297b-3p, mmu-miR-29b-3p, mmu-miR-301b-3p, mmu-miR-302a-3p, mmu-miR-302d-3p, mmu-miR-3064-5p, mmu-miR-3085-3p, mmu-miR-3088-3p, mmu-miR-30a-5p, mmu-miR-30c-5p, mmu-miR-30e-5p, mmu-miR-320-3p, mmu-miR-324-3p, mmu-miR-329-3p, mmu-miR-335-5p, mmu-miR-340-5p, mmu-miR-342-3p, mmu-miR-345-3p, mmu-miR-34a-5p, mmu-miR-351-5p, mmu-miR-362-3p, mmu-miR-377-3p, mmu-miR-378a-3p,
mmu-miR-381-3p, mmu-miR-3965, mmu-miR-412-3p, mmu-miR-433-3p, mmu-miR-449a-5p, mmu-miR-451a, mmu-miR-463-3p, mmu-miR-465a-5p, mmu-miR-465b-5p, mmu-miR-465c-5p, mmu-miR-466a-3p, mmu-miR-466b-3p, mmu-miR-466c-3p, mmu-miR-466d-3p, mmu-miR-466d-5p, mmu-miR-466e-3p, mmu-miR-466f-3p, mmu-miR-466h-5p, mmu-miR-466i-3p, mmu-miR-466i-5p, mmu-miR-466j, mmu-miR-466k, mmu-miR-466l-5p, mmu-miR-466m-3p, mmu-miR-466m-5p,
mmu-miR-466n-3p, mmu-miR-466n-5p, mmu-miR-466o-3p, mmu-miR-466p-3p, mmu-miR-466q, mmu-miR-467f, mmu-miR-467g, mmu-miR-491-5p, mmu-miR-495-3p, mmu-miR-499-5p, mmu-miR-5101, mmu-miR-5116, mmu-miR-539-3p, mmu-miR-547-3p, mmu-miR-590-5p, mmu-miR-615-5p, mmu-miR-669a-3-3p, mmu-miR-669a-3p, mmu-miR-669m-3p, mmu-miR-669m-5p, mmu-miR-669o-3p, mmu-miR-692, mmu-miR-703, mmu-miR-709, mmu-miR-717,
mmu-miR-758-3p, mmu-miR-760-5p, mmu-miR-7b-5p, mmu-miR-93-5p

microRNA set: Bladder cancer
